mir1322
Homo sapiens, Harmonizome dataset GeneRIF Biological Term Annotations

microRNA 1322. microRNAs (miRNAs) are short (20-24 nt) non-coding RNAs that are involved in post-transcriptional regulation of gene expression in multicellular organisms by affecting both the stability and translation of mRNAs. miRNAs are transcribed by RNA polymerase II as part of capped and polyadenylated primary transcripts (pri-miRNAs) that can be either protein-coding or non-coding. The primary transcript is cleaved by the Drosha ribonuclease III enzyme to produce an approximately 70-nt stem-loop precursor miRNA (pre-miRNA), which is further cleaved by the cytoplasmic Dicer ribonuclease to generate the mature miRNA and antisense miRNA star (miRNA*) products. The mature miRNA is incorporated into a RNA-induced silencing complex (RISC), which recognizes target mRNAs through imperfect base pairing with the miRNA and most commonly results in translational inhibition or destabilization of the target mRNA. The RefSeq represents the predicted microRNA stem-loop. [provided by RefSeq, Sep 2009] (NCBI Entrez Gene Database, 100302166)

Set type: biological term
Association: gene-biological term associations from literature-supported statements describing functions of genes
Measurement: association by literature curation

Genes (2):
- MIR1322 (microRNA 1322)
- SPINK7 (serine peptidase inhibitor Kazal type 7)
